Gene list: extracellular membrane-bounded organelle
Species: Homo sapiens
Database: Harmonizome dataset GO Cellular Component Annotations 2015
Description: Organized structure of distinctive morphology and function, bounded by a lipid bilayer membrane and occurring outside the cell. (Gene Ontology, GO_0065010)
Link: http://amigo.geneontology.org/amigo/term/GO:0065010
Set type: cellular component

Genes (2629):
A1BG, A2M, A4GALT, AARS1, AASDHPPT, ABAT, ABCB1, ABCB11, ABCB4, ABCB6, ABCC1, ABCC11, ABHD14A, ABHD14B, ABHD6, ABHD8, ABI1, ACAA2, ACACA, ACADM, ACADSB, ACAT1, ACAT2, ACE, ACE2,
ACLY, ACMSD, ACO1, ACOT11, ACOT13, ACOT2, ACOT7, ACP1, ACP2, ACP3, ACP5, ACSL4, ACSM1, ACTA1, ACTA2, ACTB, ACTBL2, ACTC1, ACTG1, ACTG2, ACTN1, ACTN2, ACTN3, ACTN4, ACTR1A,
ACTR1B, ACTR2, ACTR3, ACTR3B, ACTR3C, ACVR1B, ACY1, ACY3, ACYP1, ADAM10, ADAM15, ADAM9, ADAMTS3, ADCY1, ADGRE5, ADGRG1, ADGRG2, ADGRV1, ADH5, ADH6, ADIPOQ, ADIRF, ADSS2, AEBP1, AFM,
AGA, AGAP2, AGMAT, AGRN, AGRP, AGT, AHCTF1, AHCY, AHCYL1, AHNAK, AHSA1, AHSG, AIF1L, AK1, AK2, AKR1A1, AKR1B1, AKR1B10, AKR1C1, AKR1C3, AKR1C4, AKR1D1, AKR1E2, AKR7A2, AKR7A3,
ALAD, ALB, ALCAM, ALDH16A1, ALDH1A1, ALDH1A3, ALDH1L1, ALDH1L2, ALDH2, ALDH3A2, ALDH3B1, ALDH6A1, ALDH7A1, ALDH8A1, ALDH9A1, ALDOA, ALDOB, ALDOC, ALK, ALOX12, ALOX15B, ALPL, ALYREF, AMBP, AMN,
AMY2A, AMY2B, ANG, ANGPT1, ANGPTL1, ANGPTL2, ANGPTL6, ANKFY1, ANO1, ANO6, ANP32B, ANPEP, ANTXR1, ANXA1, ANXA11, ANXA13, ANXA2, ANXA3, ANXA4, ANXA5, ANXA6, ANXA7, ANXA8L1, ANXA9, AOC1,
AOX1, AP1M1, AP1S1, AP2M1, AP4M1, APAF1, APCS, APEH, APLP2, APMAP, APOA1, APOA2, APOB, APOC1, APOC2, APOC3, APOD, APOE, APOH, APOM, APP, APPL1, APPL2, APRT, AQP1,
AQP2, AQP5, ARF1, ARF3, ARF4, ARF5, ARF6, ARG1, ARHGAP1, ARHGAP23, ARHGDIA, ARHGDIB, ARHGEF12, ARHGEF18, ARL1, ARL15, ARL2, ARL3, ARL6, ARL6IP5, ARL8A, ARL8B, ARMC3, ARMC9, ARPC1A,
ARPC1B, ARPC2, ARPC3, ARPC5, ARPC5L, ARRDC1, ARSA, ARSB, ARSD, ARSF, ARSL, ART3, ASAH1, ASH1L, ASL, ASPA, ASS1, ASXL1, ATAD2, ATIC, ATP1A1, ATP1B1, ATP1B3, ATP2B1, ATP2B2,
ATP5F1A, ATP5F1B, ATP5F1C, ATP5MF, ATP5MG, ATP5MK, ATP5PB, ATP5PD, ATP5PO, ATP6AP1, ATP6AP2, ATP6V0A1, ATP6V0A4, ATP6V0C, ATP6V0D1, ATP6V0D2, ATP6V1A, ATP6V1B1, ATP6V1B2, ATP6V1C1, ATP6V1C2, ATP6V1D, ATP6V1E1, ATP6V1F, ATP6V1G1,
ATP6V1H, ATP8A1, ATRN, AUP1, AXL, AZGP1, AZU1, B2M, B3GAT3, B3GNT1, B3GNT2, B3GNT8, B4GALT1, B4GALT3, B4GALT5, BAIAP2, BAIAP2L1, BANF1, BASP1, BAX, BBOX1, BCAM, BCAS1, BCL2L2, BCR,
BDH2, BEND7, BEX5, BGN, BHMT, BHMT2, BID, BKGD, BLMH, BLOC1S1, BLVRA, BLVRB, BMP3, BPGM, BPHL, BPI, BPIFA2, BPIFB1, BPIFB2, BPNT1, BPTF, BRK1, BROX, BSG, BST1,
BST2, BTD, BTG2, BTN2A1, BTN2A2, C11orf52, C16orf89, C19orf18, C1GALT1C1, C1orf116, C1QA, C1QB, C1QC, C1QTNF3, C1QTNF5, C1QTNF9B, C1R, C1RL, C1S, C2, C3, C5, C5orf46, C6, C6orf120,
C6orf58, C7, C8A, C8B, C8G, C9, CA1, CA2, CA4, CA6, CAB39, CAB39L, CACNA2D1, CACTIN, CACYBP, CAD, CADM1, CADM4, CALB1, CALHM5, CALML3, CALML5, CALR, CAMK4, CAMP,
CAND1, CANT1, CANX, CAP1, CAPG, CAPN1, CAPN2, CAPN5, CAPN7, CAPNS1, CAPS, CAPZA1, CAPZA2, CAPZB, CARD11, CARHSP1, CARMIL1, CASP14, CAT, CBLC, CBR1, CC2D1A, CCDC25, CCDC30, CCL28,
CCN5, CCNY, CCT2, CCT3, CCT4, CCT5, CCT6A, CCT7, CCT8, CD101, CD14, CD177, CD19, CD209, CD22, CD248, CD27, CD274, CD276, CD2AP, CD300A, CD300E, CD300LG, CD320, CD33,
CD37, CD38, CD40, CD44, CD46, CD47, CD48, CD53, CD55, CD58, CD59, CD5L, CD63, CD7, CD70, CD74, CD79B, CD81, CD82, CD84, CD86, CD9, CDC37, CDC42, CDC42BPA,
CDC42BPB, CDC42SE2, CDH1, CDH11, CDH13, CDH15, CDH16, CDH2, CDH6, CDHR2, CDHR5, CDK1, CDK5RAP2, CDKL1, CDSN, CEACAM1, CEACAM5, CEACAM8, CEMIP2, CEP250, CES3, CETP, CFAP20, CFAP70, CFB,
CFD, CFH, CFHR1, CFHR3, CFI, CFL1, CFL2, CFTR, CHCHD3, CHD2, CHI3L1, CHID1, CHL1, CHMP1A, CHMP1B, CHMP2A, CHMP2B, CHMP4A, CHMP4B, CHMP4C, CHMP5, CHMP6, CHP1, CHST14, CIB1,
CILP, CILP2, CISD1, CKAP4, CKB, CLASP1, CLCA4, CLCF1, CLDN11, CLDN2, CLDN3, CLDN5, CLEC14A, CLEC3B, CLIC1, CLIC3, CLIC4, CLIC5, CLIC6, CLMP, CLN5, CLPS, CLRN3, CLSTN1, CLSTN3,
CLTC, CLTCL1, CLTRN, CLU, CMBL, CMPK1, CMTM6, CNDP2, CNFN, CNKSR2, CNN2, CNP, CNTLN, CNTN1, COASY, COBLL1, COCH, COL12A1, COL14A1, COL15A1, COL18A1, COL1A2, COL4A2, COL5A1, COL5A3,
COL6A1, COL6A2, COL6A3, COL8A1, COLEC12, COMMD1, COMMD7, COMP, COMT, COPA, COPS4, COPS6, COPS8, CORO1A, CORO1B, COTL1, COX4I1, COX5A, COX5B, COX7A2, COXFA4, CP, CPB2, CPD, CPE,
CPM, CPN2, CPNE1, CPNE2, CPNE3, CPNE4, CPNE5, CPNE6, CPNE7, CPNE8, CPNE9, CPPED1, CPQ, CPVL, CPZ, CR1, CR2, CRABP2, CRB2, CRB3, CREB5, CREG1, CRIM1, CRISP3, CRISPLD1,
CRISPLD2, CRK, CRKL, CRNN, CROCC, CRP, CRTAC1, CRTC2, CRYAB, CRYL1, CRYM, CRYZ, CS, CSE1L, CSF1, CSK, CSNK2B, CSPG4, CSRP1, CST3, CST4, CST5, CST6, CSTA, CSTB,
CTBS, CTDSP1, CTDSPL, CTH, CTNNB1, CTNND1, CTNS, CTSA, CTSB, CTSC, CTSD, CTSE, CTSF, CTSG, CTSH, CTSL, CTSV, CTSZ, CTTN, CUBN, CUL3, CUL4B, CUTA, CUX2, CXCL12,
CXCR4, CYB5A, CYB5R1, CYB5R3, CYBRD1, CYFIP1, CYFIP2, CYP2J2, CYP4A11, CYRIB, CYS1, CYSRT1, CYSTM1, CZIB, DAAM2, DAB2, DAB2IP, DAD1, DAG1, DARS1, DBI, DBNL, DCD, DCTD, DCTN2,
DCXR, DDAH1, DDAH2, DDB1, DDC, DDR1, DDR2, DDT, DDTL, DDX11, DDX19B, DDX23, DDX3X, DDX5, DECR1, DEFA3, DEFB1, DERA, DES, DHRS2, DHRS4, DHX36, DIP2B, DLG1, DLK2,
DLST, DMBT1, DMKN, DNAJA1, DNAJA2, DNAJB1, DNAJB3P, DNAJB4, DNAJB9, DNAJC11, DNAJC13, DNAJC14, DNAJC3, DNAJC5, DNAJC7, DNASE1, DNASE1L1, DNASE2, DNHD1, DNM1, DNM2, DNM3, DNPH1, DOCK10, DOCK2,
DOP1B, DPEP1, DPP3, DPP4, DPP6, DPP7, DPT, DPYS, DPYSL2, DRC9, DSC1, DSC2, DSG1, DSG2, DSG3, DSP, DST, DSTN, DUOX2, DUSP23, DUSP26, DUSP3, DUT, DYNC1H1, DYNC2H1,
DYNC2I1, DYNLL1, DYNLRB2, DYSF, ECE1, ECH1, ECHDC1, ECHS1, ECI1, ECM1, EDF1, EDIL3, EEA1, EEF1A1, EEF1AKMT1, EEF1E1, EEF1G, EEF2, EFEMP1, EFEMP2, EFHD1, EFNA1, EFNB1, EFR3A, EGF,
EHD1, EHD2, EHD4, EIF2S1, EIF2S3, EIF3B, EIF3E, EIF3H, EIF3I, EIF3K, EIF4A1, EIF4E, EIF5A, EIF6, ELANE, ELAPOR1, ELFN1, ELOB, EMILIN1, EML5, ENDOD1, ENO1, ENO2, ENO3, ENOPH1,
ENPEP, ENPP3, ENPP4, ENPP6, ENTPD1, ENTPD2, ENTPD5, ENTPD6, EPB41L2, EPCAM, EPDR1, EPHA10, EPHB1, EPHB4, EPHX2, EPN3, EPS8, EPS8L1, EPS8L2, EPX, ERAP1, ERLIN2, ERMN, ERP29, ERP44,
ERV3-1, ESAM, ESD, ETFA, ETFB, EVPL, EXOSC9, EXT2, EXTL2, EYS, EZR, F11, F11R, F12, F2, F3, F9, FABP1, FABP3, FABP4, FABP5, FAH, FAM151A, FAM162A, FAM168B,
FAM171A1, FAM209A, FAM20A, FAM20C, FAM234A, FAM3B, FAM3C, FAS, FASLG, FASN, FAT1, FAT2, FAT4, FBL, FBLN1, FBLN2, FBLN5, FBLN7, FBN1, FBP1, FBP2, FBXO2, FCER2, FCGBP, FCGR2A,
FCGR3A, FCGR3B, FCN2, FCRL4, FERMT3, FETUB, FGA, FGB, FGF9, FGG, FGL1, FGL2, FGR, FH, FHIT, FIBP, FIGNL1, FKBP1A, FKBP2, FKBP4, FKBP5, FLG2, FLNA, FLNB, FLOT1,
FLOT2, FLRT2, FMNL1, FN1, FNBP1L, FNDC11, FOLH1, FOLH1B, FOLR1, FREM2, FRK, FRMPD1, FSCN1, FSHB, FSTL1, FTCD, FTH1, FTL, FUCA1, FUCA2, FURIN, FUT2, FUT3, FUT6, FUT8,
FUZ, FXR2, FXYD2, FXYD3, FZD4, G6PD, GAA, GABRB2, GAL3ST4, GALC, GALE, GALK1, GALM, GALNS, GALNT16, GALNT2, GALNT3, GALNT7, GAMT, GANAB, GAPDH, GAREM2, GARS1, GART, GAS6,
GATD1, GATM, GBA1, GBE1, GBP6, GC, GCA, GCNT3, GDA, GDF15, GDF2, GDI2, GDPD3, GEMIN4, GEN1, GET3, GFPT1, GFRA1, GFRA4, GFUS, GGACT, GGCT, GGH, GGT1, GGT6,
GGTLC2, GHITM, GINM1, GIPC1, GIPC2, GJA1, GK, GK2, GLA, GLB1, GLG1, GLIPR2, GLO1, GLOD4, GLRX, GLRX3, GLTP, GLUL, GLYAT, GM2A, GMDS, GMPPA, GMPPB, GNA11, GNA13,
GNA14, GNAI1, GNAI2, GNAI3, GNAL, GNAQ, GNAS, GNAZ, GNB1, GNB2, GNB3, GNB4, GNG10, GNG12, GNG2, GNG4, GNG5, GNG7, GNPDA1, GNPTG, GNS, GOLGA4, GOLGA7, GOLM1, GOT1,
GOT2, GP1BA, GP2, GP5, GP6, GPA33, GPC1, GPC3, GPC4, GPD1, GPD1L, GPI, GPLD1, GPM6A, GPR155, GPR180, GPRASP3, GPRC5A, GPRC5B, GPRC5C, GPT, GPX1, GPX2, GPX3, GPX4,
GRB2, GREB1, GRHPR, GRID1, GRM5, GRN, GSN, GSR, GSS, GSTA1, GSTA2, GSTA3, GSTA5, GSTCD, GSTK1, GSTM2, GSTM3, GSTO1, GSTO2, GSTP1, GSTT1, GUCA2A, GUCA2B, GUSB, GYG1,
GYPA, H1-4, H1-5, H1-8, H2AC1, H2AC12, H2AC14, H2AC20, H2AC21, H2AC25, H2AC6, H2AC7, H2AJ, H2AX, H2AZ1, H2AZ2, H2BC13, H2BC14, H2BC15, H2BC18, H2BC21, H2BC5, H2BC9, H3-4, HAAO,
HADHB, HAGH, HAO2, HAVCR2, HBB, HBM, HBS1L, HBZ, HDAC11, HDDC2, HDHD2, HEATR5B, HEBP1, HEBP2, HEXA, HEXB, HGD, HGS, HIBCH, HID1, HIKESHI, HINT1, HINT3, HIRA, HLA-DRA,
HLA-DRB1, HLA-DRB5, HLA-E, HMCN1, HNMT, HNRNPA1, HNRNPC, HNRNPD, HNRNPDL, HNRNPK, HNRNPL, HNRNPM, HOGA1, HP, HPCAL1, HPD, HPGD, HPN, HPR, HPRT1, HPX, HRG, HRNR, HS6ST2, HSP90AA1,
HSP90AB1, HSP90B1, HSPA12A, HSPA13, HSPA2, HSPA4, HSPA5, HSPA6, HSPA8, HSPA9, HSPB1, HSPD1, HSPE1, HSPG2, HSPH1, HTRA1, HUWE1, HYAL1, HYOU1, IAH1, IARS1, ICAM1, ICAM2, ICAM3, IDH1,
IDH2, IDUA, IFITM3, IFT20, IFT25, IGF2, IGF2R, IGFALS, IGFBP2, IGFBP3, IGFBP6, IGFBP7, IGLL1, IGLL5, IGSF11, IGSF8, IL10RB, IL18, IL18BP, IL1RN, IL6ST, IMPA1, IMPDH2, INHBC, INKA1,
INPP5A, INSR, IQCB1, IQGAP1, IQGAP2, IRF6, ISLR, ISOC1, IST1, ITCH, ITFG1, ITGA1, ITGA2B, ITGA3, ITGA4, ITGAL, ITGAM, ITGAV, ITGB1, ITGB1BP1, ITGB2, ITGB3, ITGB4, ITGB5, ITGB6,
ITGB7, ITGB8, ITIH1, ITIH2, ITIH3, ITIH4, ITLN1, ITM2B, ITM2C, ITSN2, IVL, JADE2, JCHAIN, JMJD8, JUP, KALRN, KCNG2, KCNMA1, KCTD12, KDELR2, KHK, KIAA0319L, KIF12, KIF27, KIF3A,
KIF3B, KIFAP3, KIFC3, KIRREL1, KL, KLK1, KLK11, KLK12, KLK13, KLK14, KLK2, KLK3, KLKB1, KMO, KNG1, KNL1, KPLCE, KPNA4, KPNB1, KPRP, KRT1, KRT10, KRT12, KRT13, KRT14,
KRT15, KRT16, KRT17, KRT18, KRT19, KRT2, KRT24, KRT25, KRT26, KRT27, KRT28, KRT3, KRT31, KRT32, KRT33B, KRT35, KRT36, KRT37, KRT38, KRT5, KRT6A, KRT6B, KRT6C, KRT7, KRT71,
KRT72, KRT73, KRT74, KRT75, KRT76, KRT77, KRT78, KRT79, KRT8, KRT84, KRT86, KRT9, LAD1, LAIR1, LAMA2, LAMA3, LAMA4, LAMA5, LAMB1, LAMB2, LAMC1, LAMP1, LAMP2, LAMTOR1, LAMTOR2,
LAMTOR3, LANCL1, LAP3, LASP1, LAT2, LBP, LCAT, LCK, LCN1, LCN2, LCP1, LDHA, LDHAL6A, LDHB, LDHC, LGALS1, LGALS3, LGALS3BP, LGALS8, LGALS9, LGMN, LHB, LIFR, LILRA5, LILRB4,
LIN7A, LIN7C, LIPA, LMAN1, LMAN2, LOC81691, LOXL4, LPL, LPO, LRG1, LRP2, LRRC15, LRRC26, LRRC57, LRRK2, LRRN4, LSM6, LSP1, LSR, LTA4H, LTBP2, LTBP3, LTBP4, LTF, LUM,
LUZP1, LXN, LYN, LYNX1, LYPD2, LYPLA1, LYPLA2, LYPLAL1, LYVE1, LYZ, MACROH2A1, MACROH2A2, MAGEF1, MAL2, MAN1A1, MAN1A2, MAN1C1, MAN2A1, MAN2B1, MAN2B2, MAOB, MAP2K1, MAP4, MAPK1, MAPK14,
MAPK3, MAPKAPK2, MARCKS, MARCKSL1, MARK3, MARS1, MASP2, MAT2B, MB, MBD5, MBLAC2, MCF2, MDH1, MDH2, MDP1, MEGF8, MELTF, MEP1A, MESP2, MEST, METRNL, MFAP4, MFGE8, MGAM, MGAT1,
MGAT4A, MGAT5, MGP, MGRN1, MGST3, MID2, MIEN1, MIF, MINDY1, MINK1, MINPP1, MIOX, MITD1, MLLT3, MLPH, MME, MMP24, MMP7, MMP9, MMRN2, MNDA, MNMIP1, MOB1A, MOB1B, MOGS,
MON2, MPDU1, MPHOSPH8, MPI, MPO, MPST, MRAS, MRGPRF, MS4A1, MSN, MSRA, MST1, MT-ATP6, MT-CO2, MTAP, MTARC2, MTCH2, MTCL2, MTHFD1, MTM1, MTMR11, MTMR2, MTNAP1, MTPN, MUC1,
MUC13, MUC16, MUC21, MUC4, MUC5B, MUC7, MVB12A, MVB12B, MVK, MVP, MXRA5, MXRA8, MYADM, MYDGF, MYH10, MYH11, MYH13, MYH14, MYH3, MYH9, MYL12A, MYL12B, MYL6, MYL6B, MYLK,
MYLK4, MYO15A, MYO1B, MYO1C, MYO1D, MYO1E, MYO1G, MYO5A, MYO5B, MYO5C, MYO6, MYO7B, MYOC, MYOF, N4BP2L2, NAA16, NAA50, NAAA, NAGA, NAGK, NAGLU, NAIP, NAMPT, NANS, NAPA,
NAPB, NAPEPLD, NAPG, NAPRT, NAPSA, NARS1, NAT8, NAXE, NBR1, NCALD, NCAM1, NCCRP1, NCKAP1, NCKAP1L, NCOA3, NCS1, NCSTN, NDRG1, NDRG2, NDRG3, NDUFA13, NDUFB1, NDUFB10, NDUFB3, NDUFB4,
NDUFB9, NEB, NEBL, NECTIN2, NECTIN4, NEDD4, NEDD4L, NEDD8, NEGR1, NEU1, NFASC, NHERF1, NHERF2, NHLRC3, NIBAN1, NIBAN2, NID1, NID2, NIPBL, NIT1, NIT2, NKX6-1, NLRP4, NME1, NME3,
NOX3, NPAP1, NPC1, NPC2, NPEPPS, NPHS1, NPHS2, NPNT, NPR3, NQO1, NQO2, NR2C2AP, NRAS, NRF1, NSF, NT5C, NT5E, NTPCR, NUBP1, NUCB1, NUCB2, NUCLEOLIN, NUDCD2, NUDT1, NUDT14,
NUDT3, NUDT5, NUDT9, NUMA1, NUTF2, NXPE4, OAF, OCRL, OGFOD3, OGN, OLA1, OLFM4, OLR1, OMD, OPCML, OR11L1, ORM1, ORM2, OSBPL1A, OSCAR, OSTF1, OTUB1, OXSR1, P2RX4, P3H1,
P4HB, PA2G4, PABPC1, PABPC1L, PABPC3, PACSIN2, PACSIN3, PADI1, PADI2, PAFAH1B1, PAFAH1B2, PAFAH1B3, PAH, PAICS, PALS1, PALS2, PAM, PAPPA2, PARD6B, PARK7, PARP4, PATJ, PAXX, PBLD, PCBD1,
PCBP1, PCBP2, PCBP3, PCDH11X, PCDH12, PCDH15, PCDHGB5, PCDHGC3, PCDHGC5, PCK1, PCK2, PCLO, PCMT1, PCNA, PCOLCE, PCOLCE2, PCSK1N, PCYOX1, PDCD10, PDCD1LG2, PDCD2, PDCD5, PDCD6, PDCD6IP, PDE8A,
PDGFC, PDGFD, PDGFRB, PDHB, PDIA3, PDIA6, PDLIM2, PDXK, PDXP, PDZK1, PDZK1IP1, PEBP1, PEBP4, PECAM1, PEF1, PEPD, PEX1, PEX11B, PFAS, PFDN2, PFKL, PFKM, PFKP, PFN1, PFN2,
PGA4, PGA5, PGAM1, PGAM2, PGAM4, PGAP6, PGC, PGD, PGK1, PGK2, PGLS, PGLYRP1, PGLYRP2, PGM1, PGM2, PGRMC1, PHB1, PHB2, PHGDH, PHIP, PHLDA3, PHPT1, PI15, PI16, PI3,
PI4KA, PIGR, PIK3C2A, PIK3IP1, PILRA, PIN4, PIP, PIP4K2C, PITPNA, PITPNB, PKD1, PKD1L3, PKD2, PKHD1, PKLR, PKM, PKP1, PLA1A, PLA2G15, PLA2G2A, PLA2R1, PLAA, PLAT, PLAU, PLAUR,
PLBD2, PLCB1, PLCD1, PLCG2, PLD3, PLEC, PLEKHA1, PLEKHA7, PLG, PLLP, PLOD1, PLOD2, PLOD3, PLP2, PLPBP, PLPP1, PLPP3, PLS1, PLSCR1, PLSCR4, PLVAP, PLXDC2, PLXNA1, PLXNB2, PM20D1,
PM20D2, PMM2, PMP2, PMVK, PNP, PNPO, PODXL, POFUT4, POGLUT1, POLG, POLG2, PON1, PON3, POTEE, POTEF, POTEI, POTEJ, PPA1, PPA2, PPCS, PPFIA2, PPIA, PPIAL4A, PPIB, PPIC,
PPIL1, PPL, PPM1L, PPP1CA, PPP1CB, PPP1R7, PPP2CA, PPP2CB, PPP2R1A, PPP2R1B, PPP3CC, PPT1, PPT2, PRADC1, PRCP, PRDX1, PRDX2, PRDX3, PRDX4, PRDX5, PRDX6, PRELP, PRG2, PRKACA, PRKACB,
PRKAG1, PRKAR2A, PRKAR2B, PRKCA, PRKCB, PRKCD, PRKCH, PRKCI, PRKCZ, PRKRIP1, PRNP, PROCR, PROM1, PROM2, PROS1, PROZ, PRPH, PRPS2, PRR27, PRRC2A, PRSS1, PRSS3, PRSS8, PRTN3, PRXL2A,
PRXL2B, PSAP, PSAT1, PSG4, PSMA1, PSMA2, PSMA3, PSMA4, PSMA5, PSMA6, PSMA7, PSMA8, PSMB1, PSMB2, PSMB3, PSMB4, PSMB5, PSMB6, PSMB7, PSMB8, PSMB9, PSMC5, PSMC6, PSMD1, PSMD11,
PSMD12, PSMD13, PSMD14, PSMD2, PSMD3, PSMD6, PSMD7, PSMD8, PSME1, PSME2, PTBP1, PTER, PTGDS, PTGES3, PTGR1, PTGR2, PTGS1, PTH1R, PTMA, PTP4A1, PTP4A2, PTPA, PTPN13, PTPN23, PTPN6,
PTPRA, PTPRC, PTPRD, PTPRF, PTPRG, PTPRJ, PTPRO, PTPRS, PTRHD1, PTTG1IP, PUDP, PVALB, PVR, PWWP3B, PXDN, PYGB, PYGL, PYGM, QDPR, QPCT, QPRT, QSOX1, RAB10, RAB11A, RAB11B,
RAB13, RAB14, RAB15, RAB17, RAB18, RAB19, RAB1A, RAB1B, RAB21, RAB22A, RAB23, RAB25, RAB27A, RAB27B, RAB29, RAB2A, RAB2B, RAB33B, RAB34, RAB35, RAB3B, RAB3D, RAB3GAP1, RAB43, RAB4A,
RAB5A, RAB5B, RAB5C, RAB6A, RAB7A, RAB8A, RAB8B, RAB9A, RAC1, RAC2, RAC3, RACGAP1, RACK1, RALA, RALB, RAN, RAP1A, RAP1B, RAP1GDS1, RAP2A, RAP2B, RAP2C, RAPGEF3, RARRES1, RARRES2,
RARS1, RASAL3, RASSF9, RBBP9, RBKS, RBL2, RBMX, RBP4, RBP5, RBSN, RDX, REEP2, REEP5, REG1A, REG1B, RELT, RENBP, RETN, RFC1, RFNG, RFTN1, RGMA, RHCG, RHEB, RHOA,
RHOB, RHOBTB3, RHOC, RHOF, RHOG, RHOJ, RHOQ, RHOT2, RIDA, RILPL2, RIMS2, RIPOR1, RNASE1, RNASE2, RNASE3, RNASE4, RNASE6, RNASE7, RNASET2, RND3, RNF11, RNF149, RNH1, RNPEP, ROBO2,
ROBO4, RP2, RPE, RPL10A, RPL11, RPL12, RPL14, RPL15, RPL22, RPL23, RPL23A, RPL24, RPL26, RPL26L1, RPL27, RPL28, RPL3, RPL30, RPL31, RPL34, RPL35A, RPL37A, RPL4, RPL5, RPL7,
RPL7A, RPLP0, RPLP1, RPLP2, RPS10, RPS11, RPS13, RPS14, RPS15A, RPS16, RPS17, RPS18, RPS19, RPS2, RPS20, RPS25, RPS27A, RPS28, RPS29, RPS3, RPS3A, RPS4X, RPS5, RPS7, RPS8,
RPS9, RPSA, RRAS, RRAS2, RREB1, RRM1, RRM2B, RSU1, RTN3, RTN4, RTN4R, RTN4RL1, RTN4RL2, RUSC2, RUVBL1, RUVBL2, RYR1, RYR2, S100A10, S100A11, S100A13, S100A14, S100A16, S100A4, S100A6,
S100A7, S100A8, S100A9, S100P, SAA1, SAA2, SAA4, SAFB2, SAMM50, SAR1A, SARS1, SAT2, SBSN, SCAMP2, SCAMP3, SCARB1, SCARB2, SCEL, SCGB1A1, SCGB3A1, SCIN, SCLT1, SCN10A, SCN11A, SCNN1A,
SCNN1B, SCNN1G, SCP2, SCPEP1, SCRIB, SCRN2, SDC1, SDC4, SDCBP, SDCBP2, SDF4, SDHB, SDK1, SDSL, SEC11A, SEC13, SEC14L2, SEC14L3, SECTM1, SELENBP1, SELENOF, SELENOP, SEMA3B, SEMA3C, SEMA3G,
SEMA5A, SEMG1, SEMG2, SEPTIN11, SEPTIN2, SEPTIN7, SERBP1, SERINC1, SERINC2, SERINC5, SERPINA1, SERPINA10, SERPINA3, SERPINA4, SERPINA5, SERPINA6, SERPINA7, SERPINB1, SERPINB12, SERPINB13, SERPINB3, SERPINB4, SERPINB5, SERPINB6, SERPINB8,
SERPINB9, SERPINC1, SERPIND1, SERPINE1, SERPINF1, SERPINF2, SERPING1, SERPINH1, SERPINI1, SERPINI2, SFN, SFRP1, SFT2D2, SGSH, SH3BGRL, SH3BGRL2, SH3BGRL3, SH3BP4, SH3GL2, SH3GL3, SH3GLB1, SHBG, SHISA5, SHMT1, SHMT2,
SHROOM2, SI, SIAE, SIRPA, SIRPB1, SIT1, SKP1, SLAMF1, SLAMF6, SLC12A1, SLC12A2, SLC12A3, SLC12A9, SLC13A2, SLC13A3, SLC15A2, SLC16A1, SLC1A1, SLC1A4, SLC1A5, SLC20A2, SLC22A11, SLC22A12, SLC22A13, SLC22A2,
SLC22A5, SLC22A6, SLC22A8, SLC23A1, SLC25A1, SLC25A25, SLC25A3, SLC25A5, SLC26A11, SLC26A2, SLC26A4, SLC26A9, SLC27A2, SLC2A1, SLC2A3, SLC2A4, SLC2A5, SLC30A7, SLC35F6, SLC36A2, SLC37A2, SLC38A1, SLC39A4, SLC39A5, SLC3A1,
SLC3A2, SLC44A1, SLC44A2, SLC44A4, SLC46A3, SLC4A1, SLC4A4, SLC5A1, SLC5A10, SLC5A12, SLC5A2, SLC5A5, SLC5A8, SLC5A9, SLC6A13, SLC6A14, SLC6A19, SLC7A5, SLC7A8, SLC9A1, SLC9A3, SLCO4C1, SLIT2, SLK, SLPI,
SLURP1, SMC2, SMIM1, SMIM24, SMO, SMPD1, SMPDL3A, SMPDL3B, SMR3B, SMS, SMURF1, SNAP23, SNCG, SND1, SNED1, SNF8, SNRPB, SNRPD2, SNRPD3, SNRPE, SNTB2, SNUPN, SNX12, SNX18, SNX2,
SNX29, SNX3, SNX9, SOD1, SOD2, SOD3, SORD, SORL1, SPAG9, SPARCL1, SPAST, SPATA31H1, SPEN, SPG11, SPHKAP, SPINK1, SPINK5, SPINT1, SPON2, SPP1, SPP2, SPPL2A, SPR, SPRR1B, SPRR3,
SPTAN1, SPTBN1, SPTBN4, SPTBN5, SQSTM1, SRC, SRI, SRP14, SRP9, SRPRA, SRSF1, SRSF2, SRSF7, SSBP1, SSC4D, SSR4, ST13, ST14, ST3GAL1, ST3GAL4, ST3GAL6, ST6GAL1, STAMBP, STAU1, STEAP4,
STK10, STK11, STK24, STK25, STK26, STMN1, STOM, STRIP1, STUB1, STX12, STX2, STX3, STX4, STX7, STXBP1, STXBP2, STXBP3, STXBP4, SUB1, SUCLA2, SUCLG1, SUCNR1, SULT1C2, SULT2B1, SUMO3,
SUSD2, SVIP, SYAP1, SYNE2, SYNGR2, SYPL1, SYT7, SYTL1, SZT2, TAB3, TAC3, TACSTD2, TAF1B, TAF6L, TAGLN2, TALDO1, TAOK1, TARS1, TAX1BP1, TAX1BP3, TBC1D10A, TBC1D15, TBC1D21, TBC1D4, TBCA,
TCN2, TCP1, TCTN3, TECTA, TEKT3, TEKTL1, TEX14, TEX264, TF, TFF2, TFF3, TFG, TFRC, TGFBI, TGFBR3, TGM1, TGM2, TGM3, TGM4, THBS1, THBS4, THRAP3, THRB, THSD4, THSD7A,
THY1, TIAL1, TIAM2, TIMP1, TIMP2, TIMP3, TINAGL1, TKFC, TKT, TLN1, TM7SF3, TM9SF2, TMBIM1, TMC4, TMC5, TMC6, TMC8, TMED10, TMED4, TMED9, TMEM106A, TMEM106B, TMEM109, TMEM132A, TMEM192,
TMEM205, TMEM256, TMEM33, TMEM38A, TMEM52B, TMEM59, TMEM63A, TMPRSS11B, TMPRSS11D, TMPRSS2, TMT1A, TNFAIP3, TNFRSF8, TNFSF10, TNFSF13, TNIK, TNPO1, TNXB, TOLLIP, TOM1, TOM1L1, TOM1L2, TOMM40, TOMM70, TOR1A,
TOR1B, TOR3A, TP53I3, TPI1, TPM3, TPM4, TPMT, TPP1, TPPP3, TPRG1L, TPST2, TPT1, TRABD2B, TRAP1, TREH, TRHDE, TRIM23, TRIM36, TRIP10, TRMT10A, TRMT112, TRPV6, TSG101, TSLIG1, TSPAN1,
TSPAN15, TSPAN3, TSPAN6, TSPAN8, TSPO, TST, TTC38, TTN, TTR, TTYH3, TUBA1A, TUBA1B, TUBA4A, TUBB, TUBB1, TUBB2A, TUBB3, TUBB4A, TUBB4B, TUBB6, TUBB8, TUBGCP6, TUFM, TUT4, TWF2,
TWSG1, TXN, TXNDC16, TXNDC17, TXNDC5, TXNDC8, TXNL1, TXNRD1, TYK2, UACA, UBA1, UBA52, UBAC1, UBASH3A, UBB, UBC, UBE2D2, UBE2D3, UBE2G1, UBE2K, UBE2L3, UBE2M, UBE2N, UBE2NL, UBE2V2,
UBL3, UBXN6, UCHL1, UCHL3, UEVLD, UFC1, UFM1, UFSP1, UGDH, UGGT1, UGP2, UGT1A6, UGT1A9, UGT2B7, UMOD, UPB1, UPK1A, UPK1B, UPK2, UPK3A, UPK3B, UQCR10, UQCRC2, URM1, USP14,
UTRN, UXS1, VAMP2, VAMP5, VAMP7, VAMP8, VASN, VASP, VAT1, VAV3, VCAM1, VCL, VCP, VDAC1, VDAC2, VDAC3, VIL1, VIM, VMO1, VNN1, VPS13C, VPS13D, VPS25, VPS26A, VPS28,
VPS29, VPS35, VPS36, VPS37B, VPS37C, VPS37D, VPS4A, VPS4B, VPS50, VSIG4, VTA1, VTN, VWA1, VWA2, VWF, WARS1, WAS, WASF2, WASF3, WASL, WDR1, WFDC2, WIZ, WNT5A, WNT5B,
WNT9A, WWP1, WWP2, XPC, XPNPEP1, XPNPEP2, XPNPEP3, XYLB, YBX1, YES1, YKT6, YWHAB, YWHAE, YWHAG, YWHAH, YWHAQ, YWHAZ, ZDHHC1, ZDHHC15, ZG16B, ZMPSTE24, ZNF114, ZNF420, ZNF445, ZNF486,
ZNF711, ZNF763, ZNHIT6, ZSCAN23
